Compound: Enrofloxacin
Species: Homo sapiens
Database: DSigDB
Evidence: text mining of abstracts

Genes named with it (4):
- ACIN1 (apoptotic chromatin condensation inducer 1): PMID 20022328, 21246719, 20041448, 20859952, 23246932
- BBS9 (Bardet-Biedl syndrome 9): PMID 20963483, 21824450, 24648295, 23667985, 22939206, 22483898
- CDT1 (chromatin licensing and DNA replication factor 1): PMID 24895858, 24066110, 24066110, 24498193, 24498193, 24498193
- KSR1 (kinase suppressor of ras 1): PMID 23503095, 21809712, 23358495, 22280210, 20939742, 23690801
